Set: TG(22:1(13Z)/16:0/22:5(7Z,10Z,13Z,16Z,19Z))
Species: Homo sapiens
Database: Harmonizome dataset HMDB Metabolites of Enzymes
Link: http://www.hmdb.ca/metabolites/HMDB51456
Set type: metabolite
Association: protein-metabolite associations by manual literature curation
Measurement: association by literature curation

Genes (34):
APOA1 APOA4 APOA5 APOB APOC3 APOE CD36 CEL CES1 CETP CPT1A CPT1B CPT2 DGAT1 DGAT2 LIPA LIPC LIPE LIPF LIPG LPL MGLL MOGAT1 MOGAT2 MOGAT3
MTTP P4HB PLB1 PNLIP PNLIPRP1 PNLIPRP2 PNPLA3 PNPLA4 SLC27A1
